single base insertion or deletion binding
Aspergillus nidulans FGSC A4, Gene Ontology annotations

Binding to a double-stranded DNA region containing a single base insertion or deletion.

Identifier: GO:0032138
Parent terms: is a DNA insertion or deletion binding
Aspect: molecular function
Evidence codes: IEA electronic annotation

Genes annotated directly (1):
- ANIA_01708 (mismatch repair ATPase MSH6): contributes to, IEA
